microRNA set: GO0043234 protein complex
Species: Mus musculus
Database: miEAA, miRWalk GO mature

microRNAs (74):
mmu-miR-103-3p, mmu-miR-24-3p, mmu-miR-25-3p, mmu-let-7c-5p, mmu-miR-203-3p, mmu-miR-135b-5p, mmu-miR-9-5p, mmu-miR-19b-3p, mmu-miR-758-3p, mmu-miR-29b-3p, mmu-miR-297a-5p, mmu-miR-190a-5p, mmu-miR-31-5p, mmu-miR-30e-5p, mmu-miR-142a-3p, mmu-miR-451a, mmu-miR-363-3p, mmu-miR-149-5p, mmu-miR-122-5p, mmu-miR-29c-3p, mmu-miR-132-3p, mmu-miR-107-3p, mmu-miR-17-5p, mmu-miR-320-3p, mmu-miR-101a-3p,
mmu-miR-134-5p, mmu-miR-181a-5p, mmu-miR-96-5p, mmu-miR-206-3p, mmu-miR-15a-5p, mmu-miR-145a-5p, mmu-miR-301b-3p, mmu-miR-501-3p, mmu-miR-204-5p, mmu-miR-137-3p, mmu-miR-709, mmu-miR-503-5p, mmu-miR-128-3p, mmu-mir-29a, mmu-miR-22-3p, mmu-miR-1a-3p, mmu-miR-425-5p, mmu-miR-433-3p, mmu-miR-34a-5p, mmu-miR-223-3p, mmu-miR-541-5p, mmu-miR-340-5p, mmu-miR-324-3p, mmu-mir-132, mmu-miR-146a-5p,
mmu-miR-23a-3p, mmu-miR-362-5p, mmu-let-7b-5p, mmu-miR-26a-5p, mmu-miR-7b-5p, mmu-miR-18a-5p, mmu-miR-212-3p, mmu-miR-29a-3p, mmu-miR-27b-3p, mmu-miR-23b-3p, mmu-miR-124-3p, mmu-miR-126a-3p, mmu-miR-136-5p, mmu-miR-34b-5p, mmu-miR-92a-3p, mmu-miR-148a-3p, mmu-miR-200a-3p, mmu-miR-455-3p, mmu-miR-199a-3p, mmu-miR-449a-5p, mmu-miR-181b-5p, mmu-miR-126a-5p, mmu-miR-155-5p, mmu-miR-140-5p
